Organism: Homo sapiens
Source: GenCC gene-disease validity submissions

Genes (1):
- DSPP (dentin sialophosphoprotein): limited (unknown, Labcorp Genetics (formerly Invitae)) PMID:5342930 PMID:11175790; definitive (autosomal dominant, G2P) PMID:11175790

Disease: deafness, autosomal dominant 39, with dentinogenesis imperfecta 1
Identifier: MONDO:0011571
